# regulation of vesicle fusion

Organism: Homo sapiens
Source: Harmonizome dataset GO Biological Process Annotations
Set type: biological process
Association: gene-biological process associations from curated gene annotations
Measurement: association by literature curation

Any process that modulates the frequency, rate or extent of vesicle fusion. (Gene Ontology, GO_0031338)

Genes (22):
AKT2 ANKRD27 ANXA1 ANXA2 C2CD5 CLTRN CORO1A CPLANE2 DOC2B GRIK5 RAB3A SLAMF1 STXBP1 STXBP6 SYT1 SYT3 SYT4 TBC1D4 TRIM9 VPS16 VPS18 VPS41

Link: http://amigo.geneontology.org/amigo/term/GO:0031338
